Semaphorin interactions
Homo sapiens, miEAA, miRPathDB Reactome mature

microRNAs (30):
hsa-miR-224-5p, hsa-miR-1233-5p, hsa-miR-218-5p, hsa-miR-3127-5p, hsa-miR-1910-5p, hsa-miR-1909-3p, hsa-miR-425-5p, hsa-miR-4271, hsa-miR-124-3p, hsa-miR-27a-3p, hsa-miR-6778-5p, hsa-miR-4725-3p, hsa-miR-133b, hsa-miR-6810-5p, hsa-miR-139-5p, hsa-miR-30c-5p, hsa-miR-186-5p, hsa-miR-6507-5p, hsa-miR-6780b-5p, hsa-miR-148a-3p, hsa-miR-6722-3p, hsa-miR-4506, hsa-miR-133a-5p, hsa-miR-144-5p, hsa-miR-193b-3p,
hsa-miR-6716-5p, hsa-miR-223-3p, hsa-miR-199a-5p, hsa-miR-625-3p, hsa-miR-374a-3p
